Organism: Mus musculus
Source: Enrichr library Allen Brain Atlas
Set type: genes expressed above or below the brain average in a brain structure
Resource: http://www.brain-map.org/

Up-regulated or higher (301):
Aass, Abcb8, Abcc2, Abcc5, Acadl, Ace, Acly, Acp6, Acrbp, Actl6a, Adam19, Adamts10, Adamts6, Adamtsl2, Adap2, Adra1a, Ak8, Akap12, Akap8, Mak, Alx1, Amigo3, Anapc2, Ankrd28, Ankrd35,
Ankrd55, Ano6, Antkmt, Arhgap28, Arl14, Asb2, Asnsd1, Atic, Atp5mf, Atpaf2, Avl9, Axin1, B3gat3, Baz2b, Bivm, C16ORF72, C17ORF70, C18ORF54, C2cd2, C4ORF17, C8ORF74, C9ORF89, Capn1, Catsper2, Catsper3,
Ccdc61, Cd164, Cdc25a, Chodl, Cimap1a, Cisd3, Clcn6, Cnmd, Col13a1, Corin, Cradd, Crat, Csk, Cst11, Dcdc5, Ddr1, Det1, Dgkq, Dlec1, Dmac2l, Dnajb7, Dstn, Dusp12, DUSP13, Dydc2,
Ebf2, Echs1, Edem1, Edil3, Elf4, Elovl7, Emp1, Endog, Eogt, Epc1, Etfrf1, Exoc6b, Fam120b, Fam234a, Fau, Fgfr4, Fggy, Fmo5, Frem1, Frs3, Fzd4, Gabra6, Galr2, Gas2l1, Gbf1,
Gem, Get4, Gfra3, Gjd4, Gng5, Gpr141, Grm6, Gtf3a, H1f8, Hadha, Hars2, Hps4, Hspb1, Ier3ip1, Ifne, Igfbp3, Insrr, Iqch, Itga11, Itga3, Itprip, Kcna5, Kcnj14, Kcnk9, Kctd10,
Kif3a, Kl, Krt31, Krt40, Krtcap2, Lad1, Lama1, Layn, Lcn6, Ldhd, Ldlr, Lgals1, Lgals3bp, Lrat, Lrrc14, Lrsam1, M6pr, Mab21l2, Map2k3, Mast4, Mbtps2, Mc4r, Med21, Meox1, Metap1,
Micos10, Mlf1, Mmut, Mocs2, Mrpl11, Mrpl54, Mrps25, Msn, Msto1, Mtrex, Musk, Myh7, Myom2, Nfatc2ip, Nhs, Nkain3, Nme5, Nphp4, Nploc4, Npr1, Nrbp1, Nsmaf, Ntrk1, Nxn, Odad1,
Odad2, OR51T1, Otx2, P2rx6, P2ry14, Pacrg, Pafah1b3, Parva, Parvb, Pbx1, Pcnp, Pdcd6, Pdcd6ip, Pdgfrb, Pdk3, Pdss2, Pias4, Plce1, Pld4, Poc1b, Ppil1, Ppip5k2, Ppp1r3f, Prelp, Psma7,
Psmb2, Ptafr, Ptpn18, Rab9, Raver1, Rb1cc1, Rbms3, Rem1, Rerg, Rgsl1, Rnf115, Rnft2, Rpl12, Rragc, Rrm1, Rrm2b, Rtl5, Runx1, S100a10, S1pr3, Sack1e, Sack1h, Sacm1l, Scn9a, Scpep1,
Sec24a, Selenoi, Sema3b, Sema3d, Senp5, SERPINA3, Sgsm3, Skp2, Slc13a4, Slc24a5, Slc25a30, Slc35f2, Slc38a4, Slc44a2, Slco1c1, Smg6, Snapc1, Snrpd2, Snx22, Snx32, Snx6, Spint4, Spmap2, Spr, Stard13,
Stk32a, Stk33, Sulf1, Suox, Syn3, Sync, Syt4, TAS2R4, TAZ, Me1, Tekt4, Thtpa, Thumpd2, Tle2, Tmco1, Tmem192, Tmem39a, Tmem62, Tmprss11f, Traf7, Trappc1, Trappc4, Trappc8, Trmt112, Tshz2,
Tspan17, Tssc4, Ttbk2, Ttc12, TTC30A, Ttc34, Tubb1, Tubgcp6, Ube2n, Ufd1, Usp48, Usp5, Utp15, Utp3, Uts2, Vapb, Vit, Vkorc1l1, Vpreb3, Vsx2, Wdr45, Wfikkn1, Wt1, Xcl1, Zbtb8os,
ZNF616

Down-regulated or lower (300):
Ptchd3, Itk, Yipf4, Phtf2, Cpt1b, Cd40, Plekhf1, Aldh3a2, Miox, Cav3, Rad9b, SLFN12L, Slc25a21, Hdc, Pdzd8, Rapgef3, Trim55, Tex13a, Chac2, Pigl, Clip1, Lsm1, Nqo2, Lyplal1, Apoc4,
Bhlha15, Ccnb2, Sesn2, Tuft1, Larp4b, Myl6b, Fgf3, Sema5b, Nans, Cldn18, Ftsj1, Or6a2, Cd7, Pogk, Fgg, Cd209b, Or2t1, Baiap2l2, Ugt2b5, Mdfi, Nxnl1, Ido2, Frmd8, Crip3, Chtf8,
Capg, Agxt, C11ORF30, ZNF777, Psmb8, Dgat2, Gpr34, CTRB2, Inpp5d, Or10p1, Glod5, Gulp1, Lcn12, Cd5, Etv1, Klhl28, Gfra2, Tmem116, Lmcd1, Nkapl, Rsph14, Aqp3, Med22, Dpp7, Fgd6,
C1qtnf2, Nags, Grxcr1, Tmem17, Lyrm2, Icam2, Pus7, Serpina6, Tpk1, Smpd2, Fam32a, Dcakd, Nhej1, Sash3, Aebp2, Dolk, Slc23a1, Rbm28, Tox3, Rccd1, Usp46, Depdc1a, Rad51c, Hsd17b4, Irf2,
Kif18a, Ptpn13, Il24, Brox, Rab5c, Sec31b, Cryz, Litaf, Cog2, C10ORF32, Mgat1, Dtx2, Piga, Gsta3, Tdrd3, Cenpn, Trim47, Gna15, Araf, Emp3, Lhfpl4, Ltb4r1, Sirt7, Snrnp70, Pfn4,
Tex13b, Rbp3, Nek6, Tbc1d8, Nop16, Zc3h12d, Zfp692, MAGEA11, Dnase1, Dhfr, Rpap2, Scly, Sh3bp2, Dpyd, Fcmr, Spata4, Rictor, Eif2b2, Tlcd4, Ctsw, Cdca3, Fcamr, Ssx2ip, Tmem144, Mboat2,
Sfxn2, Pole2, Csn3, ZNF334, Fbxo32, Slc25a38, Megf6, KIAA1324, Jmjd8, Gga1, Fcna, Gtf2e2, Derl1, Rcn3, Sema4a, Svbp, Apof, C2ORF73, Slc20a2, Tagap, Tbc1d10a, Brix1, Tmem154, Atp23, Trit1,
Zcchc9, Prr5, Xrcc4, C14ORF105, Mageb16, Isl2, Fbxo4, Tmem150a, Plxnc1, Rnf135, Dppa5a, Agbl5, Cpxm2, Rgmb, Col18a1, Nhlh2, Med7, Mbl2, Tert, Atf7ip, Eif4ebp2, Cxcr3, C15ORF43, Mapk7, Sds,
Fkbp14, Cwc27, Fbp2, Or4b1, Rpl27, Tia1, Srsf11, Serinc4, Zfp143, Fam47c, Cdc40, C11ORF49, Stk26, Fam89a, B9d2, Bmp15, Ddx46, Abhd13, Itgb3, Icam4, C1rl, Lrrc3b, Diaph3, Dctn2, Rnf180,
Epgn, Pum1, Rrh, TPD52L3, Ankrd60, Htra4, Apip, Lrrc66, Srpx2, Bcl2l14, Nemp1, Sorcs2, Mmp20, Zfp638, Morc1, Ace2, Slc16a11, Lmbr1, Tgm5, C11ORF24, Cpn1, Rnase10, Pla2g1b, Ms4a2, Nup42,
Ghdc, Ptges3l, Ptk2, Krt80, Plscr1, Il23r, Lrrc61, Zfp46, Xrcc6, Vps13c, Polr1g, Omd, C9ORF152, Mos, Mmp13, Apoh, Nme8, Cidec, Gucy2c, Pex7, Cdx1, Usp30, Tbr1, AIM1, Eif3m,
Fam133b, Kbtbd4, Gpr156, Rptn, Ada, Bet1l, Fam167b, Nnmt, Thbs1, Reep3, Mad2l2, Tgm4, Arhgap45, Gatd1, Bloc1s3, Rarres1, Rbmx2, Cdca7, Trip13, Zfp36, C9ORF135, Prnd, Ccdc9, Sult2b1, Yipf5

Gene list: Nucleus of Roller
